Organism: Homo sapiens
Source: Alliance of Genome Resources disease annotations
Evidence codes: IAGP association of genotype and phenotype; IEA electronic annotation

Associated genes (1):
- PEX13 (peroxisomal biogenesis factor 13): implicated via orthology, IEA based on Pex13 (Dme) | implicated, IAGP

Disease: peroxisome biogenesis disorder 11A
A Zellweger syndrome that has material basis in homozygous mutation in the PEX13 gene on chromosome 2p15.
Identifier: DOID:0080485
Synonyms: PBD11A; peroxisome biogenesis disorder 11A (Zellweger)
Parent terms: is a peroxisomal biogenesis disorder; is a Zellweger syndrome
